Gene list: Adenine Nucleotide Transmembrane Transporter Activity (GO:0000295)
Species: Homo sapiens
Database: Enrichr library GO Molecular Function 2026
Set type: genes annotated to a Gene Ontology molecular function
Resource: http://www.geneontology.org/

Genes (22):
SLC46A2 SLC25A41 SLC25A47 SLC25A23 SLC25A42 SLC25A17 SLC25A51 SLC25A24 SLC25A52 SLC25A25 SLC25A19 LRRC8A SLC25A53 SLC19A1 SLC25A16 SLC25A43 PANX1 SLC25A5 SLC35B3 SLC35B2 SLC17A9 ANKH
